choreaacanthocytosis
Drosophila melanogaster, Alliance of Genome Resources disease annotations

A neuroacanthocytosis characterized by progressive neurodegeneration and red cell acanthocytosis, with onset in the third to fifth decade of life and has material basis in homozygous or compound heterozygous mutation in the VPS13A gene, which encodes chorein, on chromosome 9q21.

Identifier: DOID:0050766
Synonyms: CHAC; chorea acanthocytosis; chorea acanthocytosis syndrome; choreo-acanthocytosis; choreoacanthocytosis; Levine-Critchley syndrome
Parent terms: is a autosomal recessive disease; is a neuroacanthocytosis
Evidence codes: IEA electronic annotation

Associated genes (1):
- Vps13 (Vacuolar protein sorting 13): implicated, CEA (PBac{PB}Vps13<c03628>|Df(2R)Exel6052) PMID:28107480; CEA (PBac{PB}Vps13<c03628>) PMID:28107480; CEA (PBac{PB}Vps13<c03628>|Df(2R)Exel6053) PMID:28107480; 1 more | implicated via orthology, IEA based on VPS13 (Sce), VPS13A (Hsa), Vps13a (Mmu)
